# SIX2 (SIX homeobox 2)

Organism: Homo sapiens
Source: ChEA3 tissue library, all tissues
Content: genes co-expressed with the factor in samples of this tissue

Co-expressed genes (300):
LCMT2, RP11-768G7.1, ZBTB46, KCTD16, SEMA6C, SMIM45, TCAF2, AC016712.2, LHFPL4, TBC1D22A, TMEM121, CDK5R1, CHST8, CTD-2218G20.1, AC108479.2, HSP90AB7P, BMS1P12, CTD-2027I19.2, EXTL3, PSG2, THAP8, POLR3A, RP1-276J11.2, PCDH17, NPM1P40,
SLC1A1, CTD-3131K8.1, RPGRIP1L, SULT1A3, RBM41, ANKRD49, VRK3, CTD-2323K18.2, SNTG1, RFX1, CEP41, RP4-682E18.1, SLC8A3, STAG2, PANX2, COCH, FAM27D1, RAB28P5, TMCC1, GNB1, PCDH15, RPL13AP, SLC6A11, AC006116.20, CRY2,
TTBK1, STK33P1, NEXMIF, MMP16, TIMM44, ZWILCH, GMFB, ATP9B, GRIN2D, NPDC1, EBF3, RP11-778J16.2, ASPHD1, LYG2, MANEAL, CFAP119, RPL7P45, TMEM201, BASP1, SREBF1, HNRNPA1P23, TLX3, CTD-3066C23.1, SH3GLB1, PCDH19,
KIF16B, MAFF, HCN3, ARHGAP39, LHPP, RP11-33A14.3, AC007563.4, RPL7P7, RP5-828K20.1, HS2ST1, AF277315.13, PRDX5, ACHE, RP11-484L7.1, LRFN3, RP11-32P22.1, COL1A2, SDK1, VSTM2L, SPAG8, RP11-383G10.3, GOLGA2, CYP2F1, GLRA2, CCDC106,
SV2A, ITCH, CD164L2, WDR38, POFUT2, NAV3, CACNA2D1, RP11-157L10.1, OFCC1, CUEDC1, NSG2, CIMIP1, RNF121, PHLPP1, PEG10, LRRC46, NSDHL, GAS2L2, OPA1, AC069154.4, ZNF436, KLHL5, CCDC78, CACNG6, FOXJ1,
LL0XNC01-131B10.2, CASZ1, RSPH1, NEGR1, LRRC23, FAM187A, BCOR, UBE2E1, RNF187, B4GALNT1, BAZ2A, CCDC17, H3P12, RP13-15M17.1, FANCC, RP11-467J12.4, MYOD1, WFDC2, LRRC10B, TSPAN1, TPM4P1, DRP2, AC008914.1, PAN3, RP3-336K20__B.2,
SPEF1, CIBAR2, NR2F1, MYOG, PDZD9, CFAP45, SCNN1D, C22orf23, CR392000.1, GCN1, AC007390.4, CDKN2D, PHKA1P1, PLEKHA3, USP13, TMEM190, C11orf16, SIX1, CFAP157, SEPTIN3, DCDC2B, CROCC2, SF3A3P1, CDKN2A, PCDH7,
LDLRAD1, RP11-346C16.4, TPPP3, MPND, SLC9A6, CCDC190, PCDHGB6, TEKT4, TEKT1, ATP6V1H, RP11-325O24.5, LRRC71, SERTAD4, ZKSCAN2, CCDC30, DNAI2, RFLNA, SNTN, NDN, CYP4B1, TUBA4B, CCDC33, COG1, CXCL17, CLXN,
CFAP141, SPATA18, RNF126, SDCCAG8, UBXN10, TRAPPC2B, TUBB4B, ISYNA1, LARP1P1, ZMYND10, ODAD1, DRC1, DRC3, ITGB3BP, RAPSN, KCNK15, MS4A8, BPIFB1, AC098614.2, MARK1, VANGL2, WFDC6, STKLD1, PRRG3, CFAP100,
RRAD, C1orf87, ROPN1L, RPL7P32, PAXX, CRACDL, APP, FUZ, DIP2B, FAM216B, ALDH3B1, CDH15, PLEKHS1, CFAP73, ROCK2, DRC9, ASB5, IGFBP2, VWA3B, CLEC18B, MSMB, CTA-963H5.5, CAPSL, RAPH1, BORCS5,
SCGB3A1, PXDNL, NHLRC4, CFAP65, SPAG6, WNT9A, RALYL, HOXC10, NPEPL1, ZFPM1, NPTX2, CIMIP2B, CCDC74B, XKR6, FGF23, CDHR3, TTBK2, CFAP126, WAC, SCGB1A1, RP1-102E24.9, VGLL3, LOC102723475, MXD4, PTN,
CAPS, APOBEC4, AQP5, C11orf97, NEUROD2, RPL27AP8, IRX4, SAXO2, PITX3, TPM2, RSPH14, COL5A2, DNAI1, DZIP1L, SLC44A4, MAP1LC3A, DNAH2, GGT6, CNGA4, KLC1, CELSR1, NFE2L1, TMEFF1, KHDRBS3, TBX1
